Organism: Mus musculus
Source: miEAA, miRTarBase mature

microRNAs (6):
- mmu-miR-1897-5p
- mmu-miR-329-3p
- mmu-miR-362-3p
- mmu-miR-466i-3p
- mmu-miR-574-3p
- mmu-miR-9-5p

microRNA set: Slc10a2
